Bmp6 (bone morphogenetic protein 6)
Mus musculus, TFLink, small-scale evidence

Targets (1):
- Mycn (Mycn proto-oncogene, bHLH transcription factor): inferred by curator [TRRUST]; PMID 16931907, 29087512
